Disease: Nestor-Guillermo progeria syndrome
Species: Homo sapiens
Database: Rat Genome Database disease ontology annotations
Description: A progeroid syndrome that is characterized by lipoatrophy, osteoporosis, and very severe osteolysis. Patients have no cardiovascular impairment, diabetes mellitus, or hypertriglyceridemia, but suffer profound skeletal abnormalities that affect their quality of life and that has material basis in homozygous mutation in the BANF1 gene on chromosome 11q13. Onset is after 2 years of age.
Identifier: DOID:0081334
Synonyms: NGPS; PROGERIA SYNDROME, CHILDHOOD-ONSET, WITH OSTEOLYSIS; PSCOO
Parent terms: is a autosomal recessive disease; is a progeroid syndrome; is a Progeria Syndrome, Childhood-Onset; is a Osteolysis
Evidence codes: IAGP association of genotype and phenotype

Genes annotated directly (1):
- BANF1 (barrier to autointegration nuclear assembly factor 1): IAGP from ClinVar; IAGP from OMIM; IAGP from ClinVar PMID:23720404
